Cholera
Homo sapiens, Enrichr library Rare Diseases GeneRIF Gene Lists

Set type: genes associated with a disease
Resource: https://www.ncbi.nlm.nih.gov/gene/about-generif

Genes (248):
ABCA1, ABCB1, ABCC1, ABCG1, ABCG2, ABCG4, ABO, ADAM17, ADCY1, ADORA2B, ADPRS, ADRA2C, ADRB1, ADRB2, AGAP2, AHR, AMFR, ANXA5, ANXA7, APOB, APP, ARF1, ARF6, ARFGAP2, ARFGAP3,
ARFGEF2, ARFIP1, ARL1, ART1, BPIFB1, BSG, CACNA1E, CALM1, CAMP, CAV1, CAVIN1, CCDC47, CCL2, CCL20, CCR2, CCR5, CD9, CDC42, CDH1, CDH13, CDH2, CEBPA, CEBPB, CERS6, CFTR,
CLTC, COPE, CREB1, CREM, CRHR1, CRHR2, CTNNB1, CXCL12, CXCL8, CXCR3, DAXX, DBH, DBN1, DEFB1, DERL1, DNAJB11, DNAJC10, DNAJC13, DNM1, DNM2, DRD1, DRD2, EDN1, EGFR, EHD2,
ENPP2, ERO1A, ETS2, FAS, FCGR2B, FLOT1, FLOT2, FNBP1, FOLR1, FPR1, GATA6, GHSR, GLP1R, GLTP, GNAS, GNLY, GNRHR, GOLGA1, GP6, GPER1, GPR12, GPR174, GSK3B, HCRTR1, HCRTR2,
HFE, HGF, HLA-A, HLA-G, HP, HPS3, HSPA4, HSPA5, HSPA9, HSPD1, HYOU1, IDO1, IFNG, IGF2R, IL10, IL1B, IL5RA, IL6, IL7R, ITGA2, ITGB1, JUN, KCNA3, KCNE3, KCNN4,
KCNQ1, LCK, LCN2, LGALS3, LGALS9, LPAR1, LYN, MAP4, MAPK1, MAPK14, MAPK3, MAPK8, MARCO, MAVS, MC4R, MIR122, MIR142, MIR146A, MIR155, MIR335, MMP9, MOG, MS4A1, MT-ND5, NEK3,
NEU3, NFKB1, NGF, NOD1, NOD2, NPLOC4, NR1H4, OPRD1, OPRM1, OSM, PDCD6IP, PDIA2, PECAM1, PGLYRP1, PIK3R1, PIK3R2, PLA1A, PLAUR, PLG, PLK1, PLPP1, PLPP3, PLS3, PLSCR1, POC1A,
PPARG, PRKACA, PRKCD, PRKCE, PRND, PRNP, PROM1, PTEN, PTGER4, PTPRC, RAB22A, RAB6A, RAB7B, RAC1, RAP1A, RAP1B, RAPGEF3, RHOA, RHOG, RINT1, RLN2, RNF126, ROCK1, RYR2, S100A4,
S1PR2, SEL1L, SEMA3A, SH3GL1, SH3GL2, SIAH2, SIGMAR1, SIL1, SLC26A6, SLC36A3, SLC6A3, SLC9A6, SMAD3, SMAP2, SMO, SNAP29, SRI, STAT3, STOM, STX16, STX5, SYK, SYVN1, TARDBP, TF,
TGFB1, TGFBR2, TGM2, THBS1, TLR2, TLR5, TLR7, TLR9, TNF, TNFAIP3, TOLLIP, TOR1A, TP53, TPCN2, TRAF2, TRPC1, TSLP, TWIST1, TXNRD1, UFD1, UNC119, VAV1, VCP
